Organism: Rattus norvegicus
Source: miEAA, GO Annotations indirect mature

microRNAs (1):
- rno-miR-193b-3p

microRNA set: glycosphingolipid metabolic process (GO:0006687)
